Organism: Homo sapiens
Source: ChEA3 tissue library, retina
Content: genes co-expressed with the factor in samples of this tissue

Co-expressed genes (300):
VAMP8, SLPI, TRIM29, GJB5, EVPL, AQP3, ANXA8, SERPINB5, NPNT, SCARA5, TNS4, B3GNT3, SACK1B, RHOV, PLAAT2, RBBP8NL, PPL, GJB3, PTK6, S100A4, EHF, LYPD3, KLF5, CLDN7, GPR87,
ESRP1, VIT, IL20RB, KIAA0040, OTULINL, MPZL2, APOBEC3A, MUC21, CXCL17, FGFBP1, LMX1B, DDIT4, TACSTD2, PDE1A, PERP, UPK1B, SLC6A14, ST14, CEACAM5, CALML3, CFD, GJB2, GJB6, SCNN1A, FOXC1,
FBLN1, ADH7, KRT12, ANGPTL7, MYOC, CEACAM6, NTN1, PKP3, PLD1, SCEL, CFB, CLCA2, SLC34A2, MMP10, COL17A1, CCL21, STAT5A, TP63, ANGPTL5, TSPAN1, DMRTA2, KRT3, CHI3L2, CLCA4, KERA,
HCAR2, APOD, PLA2G2A, KRT5, AQP5, DSG1, AQP7P5, KRT24, ETNPPL, IFITM1, STEAP4, ITGB6, ALOX15B, KRT15, KRT13, TMPRSS4, FAM3D, RASSF5, TMEM45B, UPK3BL1, FAM20A, MIP, TMPRSS11D, CRYBA1, CNFN,
TGFBR3, GJA3, IL1RN, S100A14, VGLL1, AGR2, ALDH3A1, LAD1, CRYBB2, FOXE3, FA2H, CRYBA2, SERPING1, GPHB5, CAPG, MLANA, IGHV4-55, HCAR3, XDH, C1orf116, IGHV1-58, CRYGS, ZNF750, CLDN8, CRYBA4,
A4GALT, CRYBB3, OSR2, DSC3, BFSP1, PI3, MARCO, LGALS7, LIM2, CSGALNACT1, MYH11, KRT17, OPTC, CTD-2165H16.3, LYVE1, CSTA, RIPK4, COMP, GJA8, PLA2G4A, C1QTNF1, GPR15LG, EMILIN2, BFSP2, HCG22,
CRYBB1, EPGN, PITX2, CHI3L1, SFN, TMEM100, FZD10, CAPNS2, RP11-597M17.3, MMP3, MSLN, HSD11B1, UNC93A, RASSF6, DSP, CBLC, CAMP, SLURP1, FOXD3, SDR16C5, IRF6, TMEM273, DSG3, CITED4, SYT8,
MALL, CALML5, TRAV28, FGL1, HTATIP2, ATP5MC1P6, TYMP, CLDN4, FMO2, MSMB, ESRP2, PLVAP, LGSN, TMEM114, LENEP, SYNPO2, S100A9, RARRES1, NECTIN4, SERPINB3, TNFSF10, LGALS9B, PRX, POU2AF2, RP11-597M17.2,
RP11-433C9.3, AOC2, KRT4, BNIPL, RP11-380D15.2, GNA15, WNT7B, ABCA12, PIGR, MUC15, S100A2, F5, CERS3, UGT1A3, RGS2, KRT14, AOC3, SAA2, CSF3, RHOU, C19orf33, JUP, FP325317.1, MRC1, GALNT3,
AL031664.1, IRAG1, FERMT1, PRRG4, SAA1, ITPR1, ASS1, DLX3, LAMC3, CCL23, LSP1, ERICH5, ANP32BP2, DSC2, RSPO4, PTGES, BICDL2, NAMPT, KRT16P4, IMPA2, NNMT, SCUBE1, CD70, TLE2, SLC13A4,
GRP, TGM1, OTOP2, TC2N, PRELP, HOXC10, LGALS7B, APOL1, DCN, BCAS1, CCDC69, RP11-298A10.2, FOXN1, MMP27, FAT2, GPHA2, TUBAL3, GBP2, SLC4A11, FKBP5, LY6K, IGFL1P1, RAB28P3, CRIP1, DUOXA1,
P2RY14, PSCA, NDRG1, LRIG3, OR4A16, TFPI2, PPP1R12B, CRYGB, ADGRG2, SULT2B1, RP11-511B23.4, CHRM3, SVEP1, NPR1, EMP1, TGFB3, ATP6V1C2, AEBP1, CRNN, YWHAEP7, STOM, CRISPLD2, MFSD6L, H2AJ, OR7C1

Transcription factor: ELF3 (E74 like ETS transcription factor 3)
